DEFB116 (Homo sapiens): relations recorded in curated interaction databases

DEFB116 interacts with DLG1 (IntAct) [PMID 29144123, 30126976]; HS6ST3 (BioGRID) [PMID 33961781]; INSRR (BioGRID) [PMID 33961781]; NCS1 (BioGRID) [PMID 33961781]; SELENOH (BioGRID) [PMID 33961781]; SRC (BioGRID) [PMID 33961781]; SYVN1 (BioGRID) [PMID 33961781].